Organism: Homo sapiens
Source: ChEA3, GTEx co-expression library
Content: the 300 genes whose expression follows the factor's most closely across GTEx samples

Co-expressed genes (300):
ZNF341, FBXL18, ALKBH4, FAM89B, SH2B2, SH3BP5L, TAF6, WRAP53, NSUN5, SCNM1, ZNF787, DENND1A, GSK3A, AXIN1, LIN37, TTC9C, SRRD, MYPOP, APBA3, TBC1D25, ST3GAL2, CTU1, HDAC10, TMEM81, ZNF668,
TBCC, GFER, ZMAT5, LENG1, HTRA2, GPATCH3, BABAM1, KBTBD4, VPS72, BACC1, UBL7, LSM10, MLLT1, BORCS6, CCDC22, XKR8, WRAP73, SHLD1, WDR83, GEMIN7, TLR9, RHOF, NAIF1, AGO2, ZNF48,
CIDECP1, MEMO1, RNF113A, ZNF319, RPUSD1, FBXO6, ZBTB45, TMEM183A, SNX15, SLC35E2A, LRFN1, NME6, ANKLE1, NT5M, SUPT4H1, GMEB1, SNAI3, RNF34, LSM12, EIF4E2, TSPOAP1-AS1, TOR1B, SLC7A6OS, SIRT6, PRCC,
FADD, MPND, ZNF865, BID, USP10, TFIP11, TIMM29, PHF23, PSPN, GRK6, BANP, POLR3K, THAP11, MED11, ANAPC15, TOP3A, TMEM250, DNTTIP1, CENPBD2P, TCEANC, SUV39H1, AP5B1, REXO4, ZSWIM1, GNB1L,
TNPO3, PANK2, RBM38, ZNF526, SLX1A, TIGD5, ZNF346, IRF2BP1, PTCD1, ARMC7, WDCP, PAK1, QTGAL, RAC2, PANK4, VPS18, TOR2A, SDHAF1, ZNF653, GFI1B, ABCB6, UBALD2, TIMM17B, ENTREP3, RAB5IF,
CCDC142, GET4, TBKBP1, YJU2, GPKOW, LY6G5C, ZSWIM3, ACSF3, BBC3, LINC02361, CCDC32, NCF1, DHRS13, TTI2, ZNF143, ZNF581, CDKN2D, RELT, ZC3H18, CYREN, B9D2, FAM53C, DNAJC9, CDC26, DEDD2,
VPS33A, APOBR, FIZ1, MBLAC1, UBXN2B, ZNF79, MAP2K6, CA5BP1, AKIRIN2, UBALD1, GRB2, ZSCAN16, ZNF174, CAMTA2, MAD2L1BP, ZNF592, INTS15, YPEL3, XK, HBA2, PIK3C2A, ATP6V0D1, NCF1C, NCF1B, PDSS1,
CCDC88B, RINL, WAS, PILRA, C6orf47, LINC00528, RNF167, ACOT8, MAPKAPK5-AS1, DNMT3A, IL2RG, MOB3A, SNX11, MED18, SNX20, SGF29, MPP1, UBOX5, COMMD5, RITA1, OAZ1, TFEB, RPP21, SLC16A3, KPTN,
R3HDM4, HBB, PPP1R11, CEACAM3, CD81, TWF2, GLT1D1, GPSM3, H2BC4, RHOG, HEXIM2, UBAP1, TUBA4A, ICAM3, ARRB2, NPRL2, CHMP6, ZNF576, CORO1A, CDC34, PPCDC, CCNJL, CFP, USB1, VMA12,
ALOX12-AS1, TANC1, RBBP5, PSTPIP1, PCGF1, SLC15A4, CLP1, VAV1, RUNDC1, NFE2, RAMAC, MRPL53, CTNNA1, ZNF490, SMAP1, PLCL2, BORCS5, PRAM1, MGRN1, SHISAL2A, RMC1, SIGLEC5, C11orf68, RBM15-AS1, LAT2,
ISY1, DDX49, SS18, ZDHHC18, SELPLG, ZNF746, ZNF687, WDR24, TIRAP, NAA60, PPP4C, ZNF142, MTF1, CD300LB, ZC3H10, C19orf38, BCL2L12, GATA1, LINC01003, MAP2K7, NHEJ1, RBM15, ERCC6L2-AS1, GP9, ZNF324,
LINC00877, MSRB1, ZKSCAN5, NFIB, MAFG, TIGD3, HBD, THAP3, RPUSD3, ADAM8, CHTF8, POLR1H, ZNF408, LILRA2, SOWAHD, CARM1, RGS19, FRAT2, TJP1, RAB8A, STK40, HYAL3, NPRL3, ZNF777, RIN2

Transcription factor: MAZ (MYC associated zinc finger protein)
